Organism: Mus musculus
Source: singleCellBase
Tissue: Spinal cord

Markers, PMID 32241803 (1):
Igf2

Cell type: Meningeal cells, Spinal cord
Papers: Positive autofeedback regulation of Ptf1a transcription generates the levels of PTF1A required to generate itch circuit neurons
